Organism: Homo sapiens
Source: ChEA3 tissue library, all tissues
Content: genes co-expressed with the factor in samples of this tissue

Co-expressed genes (300):
SELENOV DNAAF11 RP11-927P21.12 VN1R42P AANAT RPL7P9 RP11-667K14.8 RPL21P24 RP11-229P13.27 CDRT15P1 RP11-618K16.4 LRRC38 RABGAP1 VN1R108P RP13-638C3.6 LYSMD3 PEX5 RP11-793K1.1 CCR9 AC136352.2 RP1-128O3.6 WDR86 RPL17P11 RP11-30K9.7 AC093850.1
NDOR1 ARL13B AC004383.3 MAN1A2P1 SGCD RP11-638I2.10 TDRKH RP1-102G20.4 RP3-412A9.12 ZC3H13 FZD9 EIF1P4 AC255093.2 BTBD1 MYOT CDRT15 DDX47 PPP1R1C TMCC3 RP11-420J11.1 FAHD2A OXER1 AC009506.2 OR2H2 MARK2P8
ASS1P5 CICP19 RP4-738P11.4 GCNT2P1 AC009977.1 TXLNB RP11-927P21.9 RP11-747H7.1 MMP20 PPP1R8P1 PPP1R3A TUBB8P1 RP11-1148O4.1 CDC42EP3P1 GSX1 FBXO38 CYP4F25P UQCC6 MYPN RP11-54D18.4 AWAT1 ZNF562 CDC27 DUXAP1 GAD1
CACNA1S DHX40 OFD1P17 ANKRD18EP MVK MYL1 ZFTA SLC25A4 GPR142 BP-21264C1.1 MRPL49P1 RPS4XP21 MTND5P28 GABRA6 TNNC2 ARMCX7P NXPH4 IGLJ2 TNNI2 C10orf71 HNRNPDP1 MYADML2 VWC2 XIRP2 RP11-298A10.1
FITM1 SGCA USP13 SERP2 SMCO1 RPL3L RPL35AP31 TRDN IL11RA CMYA5 PYGM RPL17P1 RP1-206D15.5 MYOM3 AC073135.8 CICP6 MYBPC1 RP1-52D1.1 AMPD1 TRIP12 RP13-672B3.2 LMOD2 CDK17 AP004289.2 RP11-641C17.4
FBXO40 NEB CKBP1 ENO3 MYOZ1 CEP78 CASQ1 MACROD1 TMOD4 ATP11B CH17-472G23.4 RP11-478C6.4 DCAF5 CTAGE11P KLHL31 LRRC39 TNNC1 RPL17P3 RBM17P2 MOAP1 ELMO2 MYBPC2 TRIM54 AGGF1P3 RP11-766F14.2
RPL7P29 RP11-487I5.4 KB-1090H4.2 USP19 NT5C1A TTN TCAP RYR1 RPS15AP38 RPS3AP42 SEC31B RP11-235D19.2 COX4I1P1 SLN FHL1 KLHL40 ATP2A1 ACER2 RPL36AP26 RP4-535B20.2 MYF6 RP11-378J18.6 CKM LGI1 PDE4DIP
OR6E1P ZNF629 SHISA4 RP11-195E2.1 OBSCN PPP1R3C CTD-3233P19.8 CTD-2012B7.1 ANKRD23 SRL AC096649.1 SMTNL1 OSBPL8 RP11-383J24.2 MYL11 SCN4A MYH2 STYXL2 SLC26A5 AC005758.1 PHTF2 BBS10 OPN5 SMPX SMTNL2
CAND2 HSDL1 KLHL38 MYOM2 CCDC71 PERM1 VAX1 ASB10 EIF4G2 RPL23P4 CA3 TNNT3 KLHL41 FBXO47 KIF13A UBR3 PGAM2 PPARGC1A MYOM1 SMYD1 LRRC14B UNC45B ZFYVE19 CKMT2 ANP32BP1
CSRP3 RP11-351O1.4 CEP350 PEBP4 LNPEP MYLK2 RP11-1085N6.1 PAQR3 FBP2 MB PREP APOBEC2 AC013461.1 ABRA ARHGAP17 HJV SCOCP1 ABHD5 DCAF6 STAC3 RP11-363H12.1 CHMP7 SYPL2 ASB2 RP5-837I24.5
PKIA TNNT1 WI2-1896O14.1 PPDPFL FBXO3 TDRD5 MON2 LDB3 PROB1 COPA MAML2 CLIC5 FHL3 RPL36P2 DHRS7C FYCO1 COX6A2 SGCG OGDH RP11-296O14.2 AZU1 PPP2R3A ACO2 VWA8 PHKB
PDLIM3 RP11-321C24.4 EEF1A1P41 CTAGE14P SKP1P1 ZSCAN29 RP11-562A8.1 PIP5K1A SVIL RP11-479F13.1 RP1-273G13.2 YIPF7 ACTA1 NRAP PMCH GDPD3 RPSAP20 MED13 ADSS1 BIRC2 RIPOR1 HMGB1P28 RP11-402G3.4 JPH2 IPO7

Transcription factor: ZNF41 (zinc finger protein 41)
